# inositol-1,4,5-trisphosphate 5-phosphatase activity (GO:0052658)

Organism: Homo sapiens
Source: miEAA, GO Annotations indirect mature

microRNAs (72):
hsa-miR-95-5p, hsa-miR-103a-3p, hsa-miR-7-1-3p, hsa-miR-26b-5p, hsa-miR-339-5p, hsa-miR-505-5p, hsa-miR-3122, hsa-miR-369-3p, hsa-miR-16-5p, hsa-miR-92a-3p, hsa-miR-20a-5p, hsa-miR-519d-3p, hsa-miR-1251-3p, hsa-miR-425-5p, hsa-miR-8079, hsa-miR-6807-5p, hsa-miR-3913-5p, hsa-miR-142-3p, hsa-miR-921, hsa-miR-6838-5p, hsa-miR-195-5p, hsa-miR-8062, hsa-miR-6513-5p, hsa-miR-450b-5p, hsa-miR-93-5p,
hsa-miR-4462, hsa-miR-5692c, hsa-miR-187-3p, hsa-miR-3127-5p, hsa-miR-503-5p, hsa-miR-346, hsa-miR-6768-3p, hsa-miR-1537-3p, hsa-miR-4668-5p, hsa-miR-92b-3p, hsa-miR-374a-5p, hsa-miR-15a-5p, hsa-miR-4796-5p, hsa-miR-1245a, hsa-miR-484, hsa-miR-10a-5p, hsa-miR-3153, hsa-miR-5692b, hsa-miR-1284, hsa-miR-19a-3p, hsa-miR-4524b-5p, hsa-miR-210-3p, hsa-miR-5688, hsa-miR-424-5p, hsa-miR-4524a-5p,
hsa-miR-646, hsa-miR-19b-3p, hsa-miR-495-3p, hsa-miR-15b-5p, hsa-miR-155-5p, hsa-miR-374b-5p, hsa-miR-887-5p, hsa-miR-4753-5p, hsa-miR-497-5p, hsa-miR-3606-5p, hsa-miR-32-5p, hsa-miR-450a-1-3p, hsa-miR-6733-5p, hsa-miR-6739-5p, hsa-miR-410-3p, hsa-miR-378a-3p, hsa-miR-17-5p, hsa-miR-521, hsa-miR-106b-5p, hsa-miR-20b-5p, hsa-miR-320a-3p, hsa-miR-7-2-3p
